Organism: Gallus gallus
Source: Gene Ontology annotations
Aspect: biological process
Evidence codes: IEA electronic annotation; IEP expression pattern

Genes annotated directly (3):
- WNT9A (Wnt family member 9A): involved in, IEP PMID:16258938
- WNT3A (Wnt family member 3A): involved in, IEP PMID:16258938
- WNT2B (Wnt family member 2B): involved in, IEP PMID:16258938

Genes annotated directly: involved in, IEA (4):
- SOX11 (SRY-box 11)
- PRICKLE1 (prickle planar cell polarity protein 1)
- LOC121107692 (keratin, type I cytoskeletal 12-like)
- PAX6 (paired box 6)

Further genes annotated to more specific terms (1):
- ANGPTL7 (angiopoietin like 7)

GO term: cornea development in camera-type eye
The progression of the cornea over time, from its formation to the mature structure. The cornea is the transparent structure that covers the anterior of the eye.
Identifier: GO:0061303
Parent terms: is a animal gross anatomical part developmental process; part of camera-type eye development
Child terms with annotated genes: avascular cornea development in camera-type eye (1)
